Organism: Macaca mulatta
Source: Gene Ontology annotations
Aspect: cellular component
Evidence codes: IBA biological aspect of ancestor; IEA electronic annotation

Genes annotated directly (1):
- HJV (hemojuvelin BMP co-receptor): part of, IBA; IEA

Genes annotated directly: part of, IEA (7):
- B2M (beta-2-microglobulin)
- BMPR1A
- BMPR1B
- HFE (homeostatic iron regulator)
- TF (transferrin)
- TFR2
- TFRC

GO term: HFE-transferrin receptor complex
A protein complex containing at least HFE and a transferrin receptor (either TFR1/TFRC or TFR2), proposed to play a role in the sensing of transferrin-bound Fe (Fe2-Tf) on the plasma membrane to regulate hepcidin transcription.
Identifier: GO:1990712
Parent terms: is a plasma membrane signaling receptor complex
